Organism: Rattus norvegicus
Source: Rat Genome Database disease ontology annotations
Evidence codes: ISO sequence orthology

Genes annotated directly (7):
- Pik3ca (phosphatidylinositol-4,5-bisphosphate 3-kinase, catalytic subunit alpha): ISO from ClinVar PMID:15016963
- Notch2 (notch receptor 2): ISO from ClinVar PMID:22006338
- Pik3r1 (phosphoinositide-3-kinase regulatory subunit 1): ISO from ClinVar PMID:19962665
- Tp53 (tumor protein p53): ISO from ClinVar PMID:12826609
- Notch1 (notch receptor 1): ISO from ClinVar PMID:26061751
- Pdgfra (platelet derived growth factor receptor alpha): ISO from ClinVar PMID:20129251
- Bcor (BCL6 co-repressor): ISO from ClinVar PMID:24705251

Disease: diffuse glioma, H3 G34 mutant
A histone mutated tumor that has material basis in mutations in codon 34 of the H3 histone family 3A protein.
Identifier: DOID:0080880
Parent terms: is a histone mutated tumor
